Relations of Homo sapiens ANKRD42 in curated interaction databases, through Pathway Commons

ANKRD42 interacts with DCAF15 (BioGRID) [PMID 31452512]; H3C1 (IntAct/BioGRID) [PMID 29568061]; H3C10 (IntAct/BioGRID) [PMID 29568061]; H3C11 (IntAct/BioGRID) [PMID 29568061]; H3C12 (IntAct/BioGRID) [PMID 29568061]; H3C2 (IntAct/BioGRID) [PMID 29568061]; H3C3 (IntAct/BioGRID) [PMID 29568061]; H3C4 (IntAct/BioGRID) [PMID 29568061]; H3C6 (IntAct/BioGRID) [PMID 29568061]; H3C7 (IntAct/BioGRID) [PMID 29568061]; H3C8 (IntAct/BioGRID) [PMID 29568061]; JUN (IntAct) [PMID 25609649]; PPP1CA (IntAct) [PMID 21382349]; PPP1CC (IntAct/BioGRID) [PMID 21382349]; RIN3 (IntAct/BioGRID) [PMID 32552912].